TG(22:2(13Z,16Z)/20:0/22:4(7Z,10Z,13Z,16Z))
Homo sapiens, Harmonizome dataset HMDB Metabolites of Enzymes

Link: http://www.hmdb.ca/metabolites/HMDB54382
Set type: metabolite
Association: protein-metabolite associations by manual literature curation
Measurement: association by literature curation

Genes (34):
- CPT1B (carnitine palmitoyltransferase 1B)
- PNPLA4 (patatin like domain 4, phospholipase and triacylglycerol lipase)
- MOGAT3 (monoacylglycerol O-acyltransferase 3)
- MGLL (monoglyceride lipase)
- PNLIPRP2 (pancreatic lipase related protein 2 (gene/pseudogene))
- MOGAT1 (monoacylglycerol O-acyltransferase 1)
- CPT2 (carnitine palmitoyltransferase 2)
- APOC3 (apolipoprotein C3)
- LIPA (lipase A, lysosomal acid type)
- CETP (cholesteryl ester transfer protein)
- APOA5 (apolipoprotein A5)
- APOB (apolipoprotein B)
- MTTP (microsomal triglyceride transfer protein)
- LIPE (lipase E, hormone sensitive type)
- LPL (lipoprotein lipase)
- APOA4 (apolipoprotein A4)
- MOGAT2 (monoacylglycerol O-acyltransferase 2)
- PLB1 (phospholipase B1)
- PNLIP (pancreatic lipase)
- DGAT1 (diacylglycerol O-acyltransferase 1)
- CEL (carboxyl ester lipase)
- APOA1 (apolipoprotein A1)
- P4HB (prolyl 4-hydroxylase subunit beta)
- SLC27A1 (solute carrier family 27 member 1)
- LIPG (lipase G, endothelial type)
- CES1 (carboxylesterase 1)
- PNLIPRP1 (pancreatic lipase related protein 1)
- DGAT2 (diacylglycerol O-acyltransferase 2)
- LIPF (lipase F, gastric type)
- LIPC (lipase C, hepatic type)
- CPT1A (carnitine palmitoyltransferase 1A)
- APOE (apolipoprotein E)
- CD36 (CD36 molecule (CD36 blood group))
- PNPLA3 (patatin like domain 3, 1-acylglycerol-3-phosphate O-acyltransferase)
